# early onset progressive encephalopathy with brain atrophy and thin corpus callosum

Organism: Xenopus tropicalis
Source: Alliance of Genome Resources disease annotations
Evidence codes: IEA electronic annotation

An autosomal recessive intellectual developmental disorder characterized by onset at birth or in infancy of developmental delay, intellectual disability, seizures, secondary hypomyelination, cerebral atrophy, and thin corpus callosum that has material basis in homozygous or compound heterozygous mutation in the TBCD gene on chromosome 17q25.

Associated genes (1):
- tbcd (tubulin folding cofactor D): implicated via orthology, IEA based on TBCD (Hsa), Tbcd (Dme)

Identifier: DOID:0070423
Synonyms: EARLY-ONSET PROGRESSIVE DIFFUSE BRAIN ATROPHY-MICROCEPHALY-MUSCLE WEAKNESS-OPTIC ATROPHY SYNDROME; PEBAT; TBCD-related condition; TBCD-RELATED DISORDERS
Parent terms: is a autosomal recessive intellectual developmental disorder; is a Atrophy; is a Nervous System Malformations
